Pathway: vincristine pharmacodynamics pathway
Species: Rattus norvegicus
Database: Rat Genome Database Pathway Ontology annotations
Description: The pathway of vincristne-target interaction and of the biochemical or physiological responses to drug. The drug interacts with tubulin and disrupts microtubules function, particularly those at the mitotic spindle. Genetic variations can cause differences in the response of the organism to the drug.
Identifier: PW:0001680
Parent terms: is a vincristine drug pathway
Evidence codes: ISO sequence orthology

Genes annotated directly: ISO from SMPDB (10):
- Tubb1 (tubulin, beta 1 class VI)
- Abcc2 (ATP binding cassette subfamily C member 2)
- Cdkn1a (cyclin-dependent kinase inhibitor 1A)
- Ralbp1 (ralA binding protein 1)
- Abcc10 (ATP binding cassette subfamily C member 10)
- Tp53 (tumor protein p53)
- Tuba1b (tubulin, alpha 1B)
- Abcb1a (ATP binding cassette subfamily B member 1A)
- Abcc3 (ATP binding cassette subfamily C member 3)
- Abcc1 (ATP binding cassette subfamily C member 1)
